Set: DLG4
Organism: Homo sapiens
Source: Harmonizome dataset Hub Proteins Protein-Protein Interactions
Set type: hub protein
Association: protein-hub protein associations from aggregated protein-protein interaction data
Measurement: association by data aggregation
discs, large homolog 4 (Drosophila). This gene encodes a member of the membrane-associated guanylate kinase (MAGUK) family. It heteromultimerizes with another MAGUK protein, DLG2, and is recruited into NMDA receptor and potassium channel clusters. These two MAGUK proteins may interact at postsynaptic sites to form a multimeric scaffold for the clustering of receptors, ion channels, and associated signaling proteins. Multiple transcript variants encoding different isoforms have been found for this gene. [provided by RefSeq, Jul 2008] (NCBI Entrez Gene Database, 1742)
Link: http://www.ncbi.nlm.nih.gov/gene/1742

Genes (403):
NPEPPS, KCNJ4, GRIN2A, SIPA1, SYNGAP1, CS, HTR2A, DLG3, KCNAB2, LRP8, LIN7B, SLC1A2, LRRTM1, FZD4, AP2A1, UBA2, ATP6V1B2, VDAC3, FKBP1A, ATP2B4, CSHL1, TUBA1C, PGM2L1, GRIA1, PDIA6,
SLC25A5, PPP3CA, CPNE7, CRYM, AKR1A1, TAGLN3, KCNA4, ACTN3, GDI1, VSNL1, ABTB3, PLA2G4A, HSP90AB1, SCRN1, SEPTIN5, BEGAIN, ARPC4, UBB, SEMA4C, SFXN3, IMPA1, CAMK2B, SLC25A22, CLU, ASRGL1,
LDHA, NCR3, BASP1, GAPDH, CRIPT, GRIN3A, NOS1, NAPG, GRIN2C, GRIK1, AKAP5, KCNA1, GNAI2, HSPA12A, ENO3, IL13RA1, LGI1, ANXA5, OXCT1, GRIP1, EIF4A2, CUX2, CAMK2D, MAPK3, NPTN,
MAP3K11, CACNA2D1, PRDX3, SEPTIN11, ACTN2, ST13, ATP2B2, LIN7A, IQSEC1, YWHAE, ATP5F1A, KCNJ10, LRRC1, CD46, GLUD1, AXIN1, SLC25A3, ABR, HGS, NHERF1, TAMALIN, ZDHHC17, KCNJ2, KLC1, UBA1,
OTUB1, PPP3CB, GLUL, LRP1, SH3GLB2, DLG2, RIDA, MAP1A, SPTBN1, PRRT1, ACOT7, TUBB4B, SQSTM1, LRP2, LRFN2, LANCL1, SRC, KCND1, PTPRZ1, SNCA, NCDN, HSPD1, FYN, MOG, FBXO6,
NCKIPSD, PRKDC, PDHB, ENO1, GRIN3B, LYZ, PGK1, ATP1B2, IMMT, STIP1, SUCLA2, RPS3, IDH3A, CNKSR2, NLGN2, STX1B, MYL6, PRKCA, INA, HSPA5, WNT3A, FLNB, MAPK12, DYNLL2, ATP4A,
ANKS1B, RAB6A, ARHGAP32, KCNJ12, NDUFS2, PLPP3, EXOC4, SEMA4F, TKT, ATP5F1B, CLTC, SLC25A4, PSAT1, TRAF3, FSCN1, TNR, NLGN1, ACTN1, SDHA, GDA, FAH, CAPZA2, ALDOA, ADGRL1, SLC2A1,
MED28, SEPTIN2, GPD2, IQSEC2, DYNLL1, ACTN4, HSP90AA1, ATP2B1, PFKM, PGK2, PRKAR2B, UBE2N, VDAC1, SHANK2, NDOR1, NAPB, MAP3K10, EFNB2, RAC1, SYN2, PFKP, ADGRA1, UBE2V1, SLC12A5, NSFL1C,
KCNAB1, KCNA2, DLGAP4, TMOD2, GNA13, FBXO2, PEBP1, SLC6A9, CACNG7, SLC25A12, PDHA1, SHANK1, CNTN1, FZD7, SYP, NRXN1, CAPN1, SIRT2, EIF4A1, PPP2R1A, TXNL1, TUBB2A, LANCL2, PACSIN1, KCND2,
ACO2, PTPRG, KCNA5, NEFM, CASK, DBI, CACNG2, PRDX2, CIT, ATP5PO, GPI, PRDX1, SIPA1L1, DLGAP3, YES1, LSM11, NCALD, TXN, ALDOC, GNAT2, IQGAP1, UQCRC1, ATP5F1D, PHYHIP, PDXK,
GNB4, RPSA, CACNA1C, DLGAP1, NETO1, ERBIN, SLC4A4, SLC25A31, VMAC, GRIA4, MSRB2, ATP1B1, GNAI1, ALDH5A1, ANKS1A, GPM6A, KIF1B, GPX4, SLC25A13, SCN5A, TANC1, KCNJ16, MAPK14, JAK3, ATP6V0D1,
SEMA4G, GNB1, EEF1A1, HPCAL1, CALM1, PFN1, DNM1, UBE2V2, ASIC3, NAPA, DSTN, CAMK2A, PCBP1, ERBB2, GRIN2D, DUSP10, ARF1, GRIN2B, SNAP25, DAP, PTK2B, LDHB, H2BC17, ARC, NXPH3,
FABP3, GRIA3, TUBB, SEMA4B, PCBP2, LYN, DLD, STXBP1, SF3B3, SYN1, PGAM5, ACAT1, ABLIM1, CNP, DLGAP2, RPS14, KIF13B, GRIK2, SYT1, PSMB5, TUBA1B, DYNC1H1, LRFN1, GPD1, ATP6V1A,
NME1, KCNA3, ARF3, CFL1, GLS2, HSPA8, UBA52, SHARPIN, UQCRC2, FRMPD3, MAGI2, GRM3, SPTAN1, VAMP3, PKM, DDAH1, SOD1, NEFL, CYCS, GNAQ, ATP5F1C, BAIAP2, DLG4, PARK7, KALRN,
GNG13, TUFM, LAP3, TPM3, HSPA1L, GNAO1, CAP1, MAPK1, PLK2, YWHAB, MTPN, GRIA2, NSF, TUBB6, FZD2, PDIA3, SLC1A3, HTR2C, CBLB, ADAM22, SH3GL2, HSPA2, PHB2, YWHAG, EEF1G,
GRB2, TUBA4A, VDAC2, NLGN4X, SERPING1, GSTP1, FZD1, LRRC7, CYFIP2, PRKN, GOT1, GUCY1A2, DLG1, HSPA9, RPS6KA3, ERBB4, ADGRB1, ALDH2, GLOD4, FAM81A, ACTG1, APC, GRIK5, HTT, GRIN1,
ADRB1, PLP1, NLGN3
